Methyl Parathion
Homo sapiens, Harmonizome dataset CTD Gene-Chemical Interactions

Link: http://ctdbase.org/detail.go?type=chem&acc=D008743
Set type: chemical
Association: gene-chemical associations by manual literature curation
Measurement: association by literature curation

Genes (21):
- ACHE (acetylcholinesterase (Yt blood group))
- AKR1C1 (aldo-keto reductase family 1 member C1)
- AKR1C2 (aldo-keto reductase family 1 member C2)
- ALB (albumin)
- AR (androgen receptor)
- BCHE (butyrylcholinesterase)
- BDNF (brain derived neurotrophic factor)
- CAT (catalase)
- CHRM1 (cholinergic receptor muscarinic 1)
- CHRM2 (cholinergic receptor muscarinic 2)
- CHRM3 (cholinergic receptor muscarinic 3)
- CHRM4 (cholinergic receptor muscarinic 4)
- CYP19A1 (cytochrome P450 family 19 subfamily A member 1)
- GSR (glutathione-disulfide reductase)
- GSTA1 (glutathione S-transferase alpha 1)
- GSTT1 (glutathione S-transferase theta 1)
- GUSB (glucuronidase beta)
- LCAT (lecithin-cholesterol acyltransferase)
- MAOA (monoamine oxidase A)
- MKI67 (marker of proliferation Ki-67)
- NGF (nerve growth factor)
